Cornelia de Lange syndrome 2
Mus musculus, Alliance of Genome Resources disease annotations

A Cornelia de Lange syndrome that has material basis in a mutation in the SMC1A gene, which encodes a subunit of the cohesin complex, on chromosome Xp11.

Identifier: DOID:0080506
Synonyms: CDLS2
Parent terms: is a X-linked dominant disease; is a Cornelia de Lange syndrome
Evidence codes: IEA electronic annotation

Associated genes (2):
- Smc1a (structural maintenance of chromosomes 1A): implicated via orthology, IEA based on SMC1 (Dme), SMC1 (Sce), SMC1A (Hsa)
- Smc1b (structural maintenance of chromosomes 1B): implicated via orthology, IEA based on SMC1 (Dme), SMC1 (Sce)
